Organism: Danio rerio
Source: Alliance of Genome Resources disease annotations
Evidence codes: IEA electronic annotation; TAS traceable author statement

Associated genes (25):
- actn2a (actinin, alpha 2a): implicated via orthology, IEA based on ACTN2 (Hsa)
- actn2b (actinin, alpha 2b): implicated via orthology, IEA based on ACTN2 (Hsa)
- cdh2 (cadherin 2, type 1, N-cadherin (neuronal)): implicated via orthology, IEA based on CDH2 (Hsa)
- desma (desmin a): implicated via orthology, IEA based on DES (Hsa)
- desmb (desmin b): implicated via orthology, IEA based on DES (Hsa)
- dsc2l (desmocollin 2 like): implicated, TAS PMID:33784018 | marker via orthology, IEA based on DSC2 (Hsa) | implicated via orthology, IEA based on DSC2 (Hsa)
- dsg2.1 (desmoglein 2, tandem duplicate 1): marker via orthology, IEA based on DSG2 (Hsa) | implicated via orthology, IEA based on DSG2 (Hsa); IEA based on DSG2 (Hsa), Dsg2 (Mmu)
- dsg2l (desmoglein 2 like): implicated via orthology, IEA based on DSG2 (Hsa); IEA based on DSG2 (Hsa), Dsg2 (Mmu) | marker via orthology, IEA based on DSG2 (Hsa)
- dspa (desmoplakin a): implicated via orthology, IEA based on DSP (Hsa)
- dspb (desmoplakin b): implicated via orthology, IEA based on DSP (Hsa)
- gja1a (gap junction protein alpha 1a): marker via orthology, IEA based on GJA1 (Hsa)
- gja1b (gap junction protein alpha 1b): marker via orthology, IEA based on GJA1 (Hsa)
- il6r (interleukin 6 receptor): marker via orthology, IEA based on IL6R (Hsa)
- jupa (junction plakoglobin a): marker via orthology, IEA based on JUP (Hsa)
- jupb (junction plakoglobin b): marker via orthology, IEA based on JUP (Hsa)
- lmna (lamin A): implicated via orthology, IEA based on LMNA (Hsa)
- pdlim3a (PDZ and LIM domain 3a): implicated via orthology, IEA based on Pdlim3 (Mmu)
- pdlim3b (PDZ and LIM domain 3b): implicated via orthology, IEA based on Pdlim3 (Mmu)
- pkp2 (plakophilin 2): implicated via orthology, IEA based on PKP2 (Hsa)
- ppp1r13l (protein phosphatase 1, regulatory subunit 13 like): implicated via orthology, IEA based on Ppp1r13l (Mmu)
- ryr2a (ryanodine receptor 2a (cardiac)): implicated via orthology, IEA based on RYR2 (Hsa)
- ryr2b (ryanodine receptor 2b (cardiac)): implicated via orthology, IEA based on RYR2 (Hsa)
- scn5lab (sodium channel, voltage gated, type V-like, alpha b): marker via orthology, IEA based on SCN5A (Hsa)
- tgfb3 (transforming growth factor, beta 3): implicated via orthology, IEA based on TGFB3 (Hsa)
- tmem43 (transmembrane protein 43): implicated via orthology, IEA based on TMEM43 (Hsa)

Further genes annotated to more specific terms (2):
- rpsa (ribosomal protein SA)
- ldb3a (LIM domain binding 3a)

Disease: arrhythmogenic right ventricular cardiomyopathy
An intrinsic cardiomyopathy that is characterized by hypokinetic areas involving the free wall of the right ventricle, with fibrofatty replacement of the right ventricular myocardium, with associated arrhythmias originating in the right ventricle and limited or no involvement of the left ventricle.
Identifier: DOID:0050431
Synonyms: Arrhythmogenic Right Ventricular Cardiomyopathy Dysplasia; Arrhythmogenic Right Ventricular Dysplasia; ARVC; ARVD; ARVD-C; CARDIOMYOPATHY, ARVC
Parent terms: is a intrinsic cardiomyopathy; is a congenital heart disease
Child terms with annotated genes: catecholaminergic polymorphic ventricular tachycardia 1 (2); myofibrillar myopathy 1 (3); Naxos disease (4); arrhythmogenic right ventricular dysplasia 14 (1); arrhythmogenic right ventricular dysplasia 1 (1); arrhythmogenic right ventricular dysplasia 5 (2); arrhythmogenic right ventricular dysplasia 8 (2); arrhythmogenic right ventricular dysplasia 9 (1); arrhythmogenic right ventricular dysplasia 10 (2); arrhythmogenic right ventricular dysplasia 11 (1); arrhythmogenic right ventricular dysplasia 12 (2)
